Pathway: Positive regulators of activin signaling pathway (ACT-P)
Species: Drosophila melanogaster
Database: FlyBase signaling pathways
Identifier: FBgg0001095
Parent terms: subgroup of Activin signaling pathway (ACT-SMAD2)

Members (4):
- Snoo (Sno oncogene)
- tld (tolloid)
- Fs (Follistatin)
- tok (tolkin)
